Organism: Rattus norvegicus
Source: Rat Genome Database Pathway Ontology annotations
Evidence codes: ISO sequence orthology

Genes annotated directly: ISO from SMPDB (29):
Akr1c3, Alox12, Alox12b, Alox15, Alox15b, Alox5, Cbr1, Cyp2b3, Cyp2c79, Cyp2d4, Cyp2e1, Cyp2j4, Cyp2u1, Cyp3a2, Cyp4f18, Cyp4f6, Ephx2, Ggt1, Gpx1, Lta4h, Ltc4s, Pla2g4b, Prxl2b, Ptgds, Ptges,
Ptgis, Ptgs1, Ptgs2, Tbxas1

Pathway: celecoxib pharmacodynamics pathway
The pathway of celecoxib-target interaction and of the biochemical or physiological responses to drug. Celecoxib is a selective inhibitor of cyclooxygenase 2 used for the treatment of osteoarthritis and rheumatoid arthritis. Genetic variations can cause differences in the response of the organism to the drug.
Identifier: PW:0000763
Parent terms: is a celecoxib drug pathway
